Organism: Xenopus tropicalis
Source: Gene Ontology annotations
Aspect: biological process
Evidence codes: IEA electronic annotation

Genes annotated directly (2):
- hook2 (hook microtubule-tethering protein 2): acts upstream of or within, IEA
- hook1 (hook microtubule-tethering protein 1): acts upstream of or within, IEA

Further genes annotated to more specific terms (213):
acbd3, agfg1, ahnak2, aktip, ankle2, ano6, ano9, ap3d1, arfgef1, arfgef2, arl1, arv1, atl1, atl2, atl3, atp8b1, atp8b3, atp8b4, baiap2, baiap2l1, baiap2l2, bet1, bin2, bin3, blzf1,
bnip1, brox, camlg, cav1, cav2, cav3, cav3.2, chmp2a, chmp4b, chmp4c, chmp5, chmp6, chmp7, cog2, cog3, cog4, cog7, ctdnep1, degs1, dnajc13, dtnbp1, dym, dysf, dysfl, emc10,
emc2, emc3, emc4, emc6, emc7, emc8, emc9, fer1l4, fer1l6, fhip1b, gbf1, get1, get3, get4, golga2, golga5, golph3, golph3l, gorasp1, gorasp2, gp25l, hace1, huwe1, jagn1, lamtor1,
lemd3, lmna, lmnb1, lmnb2, lmnb3, lnpk, LOC100485322, LOC100487361, LOC100489081, LOC100490855, LOC100491227, LOC100497953, LOC101731311, LOC101732476, LOC101732542, LOC101732662, LOC101734097, LOC116407644, LOC116409852, LOC116411584, lysmd3, MGC147475, mmgt1, mtss1, mtss1.2,
mtss2, myof, myrf, nomo3, nsfl1c, optn, otof, pacsin1, pacsin2, pacsin3, pdcd10, pheta1, pheta2, pi4k2a, pi4k2b, plekha3, plekhf1, plekhf2, plekhj1, plekhm2, plk3, plscr1, plscr2, plscr3, plscr4,
plscr5, ppp1cc, prrt2, prx, reep1, reep2, reep3, reep4, retreg3, rnf112, rnf112.1, rnf112.2, rnf112.4, rnf112l.2, rtn3, rtn4, sec16a, sec16b, sec22b, sec31a, sec31b, serpine2, snap23, snap25, snap29,
snx18, snx33, snx9, spast, sptssb, sqstm1, steep1, stx1b, stx2, surf4, surf4.2, syt7, tango2, tbc1d20, tjap1, tlcd2, tmed1, tmed10, tmed10l, tmed2, tmed4, tmed5, tmed7, tmed9, tmem111,
tmem147, tmem170a, tmem33, tmem43, tor1a, tor1b, tram1, tram2, trim72, trip11, ubl4a, ubxn2a, ubxn2b, uso1, usp8, vamp4, vapb, vcpip1, vps11, vps18, vps37b, vti1a, vti1b, washc4, washc5,
wdr83os, XB5759208, XB5922676, XB5932841, XB994119, xkr4, xkr6, xkr7, xkr8, yipf4, yipf7, zfyve27, znf385b

GO term: endomembrane system organization
A process that is carried out at the cellular level which results in the assembly, arrangement of constituent parts, or disassembly of the endomembrane system.
Identifier: GO:0010256
Synonyms: endomembrane organization; endomembrane system organisation
Parent terms: is a cellular component organization
Child terms with annotated genes: nuclear envelope organization (24); plasma membrane organization (56); endoplasmic reticulum organization (50); Golgi organization (57); endosome organization (22); secretory granule organization (3); synaptic vesicle membrane organization (9)
